# abnormal telencephalon development

Organism: Mus musculus (genes given as human orthologs)
Source: Harmonizome dataset MPO Gene-Phenotype Associations
Set type: phenotype
Association: gene-phenotype associations from phenotyping studies of knockout mice
Measurement: association by various assays depending on phenotype

anomaly in the progression of the enlarged anteriolateral part of the brain; consists of the paired cerebral hemispheres and olfactory bulbs, the basal ganglia and the connecting structures, and is considered to be the seat of conscious mental processes; it develops from the anterior-most embryological division of the brain that develops from the prosencephalon (Mammalian Phenotype Ontology, MP_0000934)

Genes (93):
CDK5R1, XRCC2, PTPN6, CSNK2A1, CELSR3, CASP9, LMNB2, APAF1, RERE, LEP, HHAT, KIT, PRX, MAP1B, DAB1, FGF8, TOP2B, SYNPO, TP73, ARX, TTL, NAPA, PSEN1, TUBB2B, KIF20B,
ZIC5, TDG, APH1A, CHD7, ZBTB18, MLST8, ROBO4, KAT6B, PAX3, ZIC2, ASCL1, KAT2A, MAPK8IP3, NDEL1, NR2E1, MTOR, FOXC1, OTX1, HHEX, PTBP2, TP53BP2, ELP1, SSBP3, LRP2, HSD17B7,
NEUROG2, CDK5, HSPA5, MECOM, MARCKS, BRAF, GSX2, PGAP1, TGIF1, MCPH1, PARD3, TCTN1, RELN, PAFAH1B1, SPTAN1, PAX6, FBXO45, REST, VAX1, FEZF2, SIX3, ADGRG1, EMX2, LHX8, LHX2,
FOXG1, HAND1, GNB1, CTNNBIP1, SOX11, LAMC1, HESX1, ITGA6, ADGRA2, GLI3, MED1, SMARCA1, AMBRA1, OTX2, PTCH1, IL6ST, PCSK6, NUMB

Link: http://www.informatics.jax.org/searches/Phat.cgi?id=MP:0000934
